# bone mineralization involved in bone maturation

Organism: Sus scrofa
Source: Gene Ontology annotations
Aspect: biological process
Evidence codes: IBA biological aspect of ancestor

The deposition of hydroxyapatite, involved in the progression of the skeleton from its formation to its mature state.

Genes annotated directly (3):
- CCDC154 (coiled-coil domain containing 154): involved in, IBA
- LOC102158609 (phosphoethanolamine/phosphocholine phosphatase): involved in, IBA
- PHOSPHO1 (phosphoethanolamine/phosphocholine phosphatase 1): involved in, IBA

Identifier: GO:0035630
Parent terms: is a bone mineralization; part of ossification involved in bone maturation
